# positive regulation of mitotic DNA damage checkpoint

Organism: Bos taurus
Source: Gene Ontology annotations
Aspect: biological process
Evidence codes: IEA electronic annotation

Any process that activates or increases the frequency, rate or extent of mitotic DNA damage checkpoint.

Genes annotated directly (1):
- MAP3K20 (mitogen-activated protein kinase kinase kinase 20): involved in, IEA

Identifier: GO:1904291
Synonyms: up regulation of mitotic DNA damage checkpoint; up-regulation of mitotic DNA damage checkpoint; upregulation of mitotic DNA damage checkpoint
Parent terms: is a positive regulation of cell cycle process; is a regulation of mitotic DNA damage checkpoint; is a positive regulation of DNA damage checkpoint
Regulates: positively regulates mitotic DNA damage checkpoint signaling
